Aureobasidium melanogenum: curated Gene Ontology annotations
Source: UniProt-GOA
Evidence codes: EXP inferred from experiment; ISS sequence or structural similarity

cytoplasm (cellular component, GO:0005737)
- MSN2 (C2H2 finger domain transcription factor MSN2): located in, EXP PMID:33375973

nucleus (cellular component, GO:0005634)
- MSN2: located in, EXP PMID:33375973

L-arabinitol 4-dehydrogenase activity (molecular function, GO:0050019)
- A0A385XI11 (L-arabinitol 4-dehydrogenase): enables, ISS

holo-[acyl-carrier-protein] synthase activity (molecular function, GO:0008897)
- A0A223GB52 (4'-phosphopantetheinyl transferase): enables, ISS

mannitol-1-phosphate 5-dehydrogenase activity (molecular function, GO:0008926)
- A0A223HDH4 (Mannitol-1-phosphate 5-dehydrogenase): enables, ISS

protein serine kinase activity (molecular function, GO:0106310)
- HOG1 (Mitogen-activated protein kinase HOG1): enables, ISS
